Organism: Drosophila melanogaster
Source: Gene Ontology annotations
Aspect: molecular function
Evidence codes: IBA biological aspect of ancestor; IEA electronic annotation

Genes annotated directly (1):
- puml (pummelig): enables, IEA

Genes annotated directly: enables, IEA; IBA (4):
Agpat2, Agpat3, Agpat4, Agpat1

GO term: 1-acylglycerol-3-phosphate O-acyltransferase activity
Catalysis of the reaction: acyl-CoA + 1-acyl-sn-glycerol-3-phosphate = CoA + 1,2-diacyl-sn-glycerol-3-phosphate.
Identifier: GO:0003841
Synonyms: 1-acyl-sn-glycerol-3-phosphate acyltransferase activity; lysophosphatidate acyltransferase activity
Parent terms: is a acylglycerol O-acyltransferase activity; is a lysophosphatidic acid acyltransferase activity
